Scleroderma
Homo sapiens, Harmonizome dataset DisGeNET Gene-Disease Associations

A rheumatic disease and collagen disease that involves the abnormal growth of connective tissue, which supports the skin and internal organs. (Human Disease Ontology, DOID_419)

Link: https://www.disgenet.org/browser/0/1/0/C0748540
Set type: disease
Association: gene-disease associations curated from genetic association studies
Measurement: genetic association by data aggregation from genome-wide association and other genetic association studies

Genes (310):
ABCC6, ACE, ACKR1, ACP3, ACR, ADA, AHSA1, AIMP2, AKT1, ALB, ALDH3A2, ALOX5, ALOX5AP, ASAP1, ASAP2, ATG5, BANK1, BCL2, BCL6, BLM, BMP6, BMPR2, BTG3, CARD16, CARMIL1,
CAT, CAV1, CCL2, CCL5, CCN1, CCN2, CCR2, CCR6, CD22, CD247, CD34, CD44, CD69, CEBPZ, CENPA, CENPC, CLCNKB, COL18A1, COL1A1, COL1A2, COL3A1, COMP, COPB2, CRISP2, CRK,
CSAD, CSF1, CSF2, CSF3, CTLA4, CYCS, CYP2B6, DDR2, DECR1, DKK1, DLL1, DNAAF3, DNAH5, DNAI1, DNASE1L3, DNMT1, EBI3, EDN1, EDNRB, EGF, EGFR, EGR1, EGR2, EGR3, EIF2B1,
EIF2B2, EIF2B4, EIF2S2, EMG1, ENG, ENPP2, EPHA1, EPHB2, ERAL1, ESR1, ETS1, EXOSC10, EZH2, FBL, FBN1, FBRS, FCGR2B, FGF2, FGF23, FKBP1A, FLI1, FLII, FN1, FOLR2, FOXC1,
FOXO3, FPR2, GDF15, GEM, GLB1, GORASP1, GRAP2, GSTK1, GTF2I, GYPA, GZMA, HDAC5, HDC, HFE, HGF, HIF1A, HLA-A, HLA-B, HLA-DPB1, HLA-DQA1, HLA-DQB1, HLA-DRB1, HLA-DRB5, HLA-G, ICAM1,
IFI16, IFNA1, IFNA13, IFNAR1, IFNG, IFT122, IL10, IL13, IL13RA1, IL16, IL17A, IL1A, IL1B, IL2, IL23R, IL3, IL4, IL6, IRF5, ITGA5, ITGAV, ITGB3, KIAA0319L, KIR2DL2, KIR2DS2,
KIR3DL1, KITLG, KL, KLF4, KNG1, KRAS, KRT20, KRT7, LBR, LEMD3, LGALS3, LMNA, LOX, LOXL2, LTB4R, LTBP4, MAP2K7, MAPK1, MAPK14, MBD1, MECP2, MET, MIF, MMP1, MMP3,
MPO, MRPS30, MRTFA, MS4A1, MT-CO2, MT3, MTPAP, MYB, MYBL2, MYC, NID2, NKX2-5, NOS3, OXCT1, P2RX7, PAH, PAK3, PAPOLA, PCBD1, PCM1, PDAP1, PDE5A, PDGFA, PDGFRB, PGM1,
PIK3CA, PIK3CB, PIK3CD, PIK3CG, PLAA, PLAU, PLAUR, PLOD2, POLD1, POLDIP2, POLR1A, POLR3A, POMC, POSTN, PPARG, PPIG, PRKCA, PRKCB, PRKCD, PRRT2, PRSS55, PRTN3, PSMB6, PTGS2, PTK2B,
RBFOX2, RBM45, REG3A, RELA, RNF19A, RNPC3, RNPS1, RO60, RTCA, S100A9, SCLY, SERPINE1, SERPINE2, SERPINH1, SIRT1, SLC12A3, SLC25A1, SLC29A3, SLCO6A1, SMAD2, SMAD3, SMAD4, SMAD7, SMG1, SMURF1,
SMURF2, SP1, SPARC, SPG7, SPIN1, SPZ1, SRF, SRPK2, SRY, SS18L1, STAT3, STAT4, STAT6, SYT1, TAC1, TAL1, TBX21, TG, TGFB1, TGFBI, TGFBR1, TGFBR2, THBS1, THY1, TIMP1,
TIMP3, TLR1, TLR4, TNC, TNF, TNFAIP3, TNFRSF10B, TNFRSF14, TNFRSF1A, TNFSF10, TNFSF13B, TNFSF14, TNIP1, TP53, TPO, TRIM21, TRPV4, TSLP, TSSK1B, TTN, TUSC2, TXN, UBE4A, UBE4B, UROD,
UROS, UTP14A, VDR, VEGFA, WDR11, WNK1, WRN, XYLT2, YY1, ZMPSTE24
